Organism: Danio rerio
Source: Alliance of Genome Resources curated wild-type expression
Aspect: zebrafish anatomy

Genes expressed here (47):
- acvr1ba (activin A receptor type 1Ba): (Gastrula:Shield, RNA in situ) PMID:9012495
- admp (anti-dorsalizing morphogenic protein): (Gastrula:75%-epiboly, RNA in situ) PMID:11784095
- apoc1 (apolipoprotein C1): (Gastrula:75%-epiboly, RNA in situ) PMID:24203452; (Blastula:30%-epiboly, RNA in situ) PMID:24203452
- ass1 (argininosuccinate synthase 1): (Blastula:30%-epiboly, RNA in situ)
- bdnf (brain derived neurotrophic factor): (Gastrula:50%-epiboly, RNA in situ) PMID:11600319
- bty (bloodthirsty): (Blastula:30%-epiboly, RNA in situ) PMID:15890331
- cd248b (CD248 molecule, endosialin b): (Gastrula:Shield, RNA in situ) PMID:31451113
- cdc25b (cell division cycle 25B): (Gastrula:50%-epiboly, RNA in situ) PMID:17969147; (Blastula:30%-epiboly, RNA in situ) PMID:17969147
- cdh1 (cadherin 1, type 1, E-cadherin (epithelial)): (Gastrula:Shield, immunohistochemistry) PMID:19278297; (Blastula:30%-epiboly, RNA in situ) PMID:15689372
- cdh2 (cadherin 2, type 1, N-cadherin (neuronal)): (Gastrula:50%-epiboly, RNA in situ) PMID:17826762
- cdx4 (caudal type homeobox 4): (Blastula:30%-epiboly, RNA in situ) PMID:21756893; (Gastrula:50%-epiboly, RNA in situ) PMID:19801552
- cfl1 (cofilin 1): (Gastrula:Shield, RNA in situ) PMID:21203473
- chrd (chordin): (Blastula:30%-epiboly, RNA in situ) PMID:16154557
- ctnna1 (catenin alpha 1): (Gastrula:50%-epiboly, immunohistochemistry) PMID:22190637
- cyp26a1 (cytochrome P450 family 26 subfamily A member 1): (Blastula:30%-epiboly, RNA in situ) PMID:23937294
- dharma (dharma): (Gastrula:50%-epiboly, RNA in situ) PMID:24204286
- eve1 (even-skipped-like1): (Gastrula:50%-epiboly, RNA in situ) PMID:9118801
- foxb1a (forkhead box B1a): (Blastula:30%-epiboly, RNA in situ) PMID:21756893
- gata2a (GATA binding protein 2a): (Blastula:30%-epiboly, RNA in situ) PMID:20463883
- gata5 (GATA binding protein 5): (Blastula:30%-epiboly, RNA in situ) PMID:21756893
- gata6 (GATA binding protein 6): (Blastula:30%-epiboly, RNA in situ) PMID:21756893
- gpx4b (glutathione peroxidase 4b): (Gastrula:Shield, immunohistochemistry) PMID:26315538; (Gastrula:Bud, immunohistochemistry) PMID:26315538
- gsc (goosecoid): (Blastula:30%-epiboly, RNA in situ) PMID:14518000; (Blastula:30%-epiboly, RNA in situ) PMID:8104775
- hes3 (hes family bHLH transcription factor 3): (Blastula:30%-epiboly, RNA in situ) PMID:29180568
- hgfa (hepatocyte growth factor a): (Gastrula:90%-epiboly, RNA in situ) PMID:19035351
- hmga1a (high mobility group AT-hook 1a): (Blastula:30%-epiboly, RNA in situ) PMID:21530505; (Gastrula:75%-epiboly, RNA in situ) PMID:21530505
- irf6 (interferon regulatory factor 6): (Gastrula:Shield, RNA in situ) PMID:19013452
- lfng (LFNG O-fucosylpeptide 3-beta-N-acetylglucosaminyltransferase): (Gastrula:50%-epiboly, RNA in situ) PMID:14518000; (Blastula:30%-epiboly, RNA in situ) PMID:14518000
- lypd6 (LY6/PLAUR domain containing 6): (Blastula:30%-epiboly, RNA in situ) PMID:23987510
- met (MET proto-oncogene, receptor tyrosine kinase): (Gastrula:75%-epiboly, RNA in situ) PMID:19035351
- nkx6-1 (NK6 homeobox 1): (Gastrula:50%-epiboly, RNA in situ) PMID:15456722
- olig4 (oligodendrocyte transcription factor 4): (Gastrula:Shield, RNA in situ) PMID:15731351
- osr1 (odd-skipped related transcription factor 1): (Blastula:30%-epiboly, RNA in situ) PMID:18787069
- pitx2 (paired-like homeodomain 2): (Gastrula:50%-epiboly, RNA in situ) PMID:10662647
- pou5f3 (POU domain, class 5, transcription factor 3): (Blastula:30%-epiboly, RNA in situ) PMID:7669688
- prdm1a (PR domain containing 1a, with ZNF domain): (Blastula:30%-epiboly, RNA in situ) PMID:21756893
- prkci (protein kinase C, iota): (Gastrula:75%-epiboly, immunohistochemistry) PMID:18058913
- rhov (ras homolog family member V): (Gastrula:50%-epiboly, immunohistochemistry) PMID:20405038
- snai1a (snail family zinc finger 1a): (Blastula:30%-epiboly, RNA in situ) PMID:8306883
- sox32 (SRY-box transcription factor 32): (Gastrula:75%-epiboly, RNA in situ) PMID:21396359
- syn1 (synapsin I): (Blastula:30%-epiboly, RNA in situ) PMID:25239370
- syn2a (synapsin IIa): (Blastula:30%-epiboly, RNA in situ) PMID:25239370
- syn2b (synapsin IIb): (Blastula:30%-epiboly, RNA in situ) PMID:25239370
- syn3 (synapsin III): (Blastula:30%-epiboly, RNA in situ) PMID:25239370
- tbxta (T-box transcription factor Ta): (Gastrula:50%-epiboly, RNA in situ) PMID:24040418; (Gastrula:Shield, RNA in situ) PMID:24167711
- ventx (VENT homeobox): (Gastrula:50%-epiboly, RNA in situ) PMID:19801552
- zgc:112052 (zgc:112052): (Blastula:30%-epiboly, RNA in situ) PMID:33425903

Structure: DEL
A multilayer of deep cells of fairly uniform thickness that forms during early epiboly (at dome stage; upon conversion of the blastodisc to the blastoderm); during gastrulation the DEL (deep cell layer) gives rise to the epiblast and hypoblast.
Identifier: ZFA:0000711
Synonyms: deep cell layer; DEL cells
Parent terms: is a anatomical entity; is a embryonic structure; part of blastoderm
